Full thickness hole of macula lutea
Homo sapiens, DisGeNET, all sources

UMLS: C2733564
Class: Disease or Syndrome

Score 0.1 to 0.3 (3):
GUCA1A, GUCY2D, PRPH2

Score below 0.1, mostly text-mined (4):
ABCA4, ETV5, NGF, PLXNA2
